hsa-miR-559
Homo sapiens, miRecords validated targets

Validated targets (2):
- ERBB2 (erb-b2 receptor tyrosine kinase 2): PMID 19486885
- MTA1 (metastasis associated 1): PMID 19584269
